regulation of anatomical structure morphogenesis
Gallus gallus, Gene Ontology annotations

Any process that modulates the frequency, rate or extent of anatomical structure morphogenesis.

Identifier: GO:0022603
Synonyms: regulation of morphogenesis
Parent terms: is a regulation of developmental process
Regulates: regulates anatomical structure morphogenesis
Child terms with annotated genes: inhibition of neuroepithelial cell differentiation (1); regulation of gastrulation (5); regulation of mitochondrial fusion (11); regulation of somitogenesis (3); regulation of cell morphogenesis (90); regulation of angiogenesis (137); regulation of dendrite morphogenesis (25); regulation of axonogenesis (45); regulation of blood vessel remodeling (1); regulation of morphogenesis of a branching structure (18); regulation of dendritic spine morphogenesis (14); regulation of mitochondrial fission (19); regulation of neural crest formation (2); regulation of morphogenesis of an epithelium (28); regulation of artery morphogenesis (1); regulation of animal organ morphogenesis (21); negative regulation of blood vessel morphogenesis (52)
Aspect: biological process
Further genes annotated only to more specific terms: 337
Evidence codes: IEA electronic annotation

Genes annotated directly: involved in, IEA (9):
- ROBO2 (roundabout guidance receptor 2)
- HGF (hepatocyte growth factor)
- ROBO3 (roundabout guidance receptor 3)
- PIK3CD (phosphatidylinositol-4,5-bisphosphate 3-kinase catalytic subunit delta)
- MUL1 (mitochondrial E3 ubiquitin protein ligase 1)
- CSF1R (colony stimulating factor 1 receptor)
- MACF1 (microtubule-actin crosslinking factor 1)
- PARK2 (parkin RBR E3 ubiquitin protein ligase)
- ROBO1 (roundabout guidance receptor 1)
